Organism: Homo sapiens
Source: miEAA, miRPathDB GO Cellular component mature

microRNAs (6):
hsa-miR-200c-3p, hsa-miR-155-5p, hsa-miR-548as-3p, hsa-miR-484, hsa-miR-200b-3p, hsa-miR-181a-5p

microRNA set: sex chromatin
